# negative regulation of exocytosis

Organism: Dictyostelium discoideum
Source: Gene Ontology annotations
Aspect: biological process
Evidence codes: IMP mutant phenotype

Any process that stops, prevents, or reduces the frequency, rate or extent of exocytosis.

Genes annotated directly (3):
- cpnA (copine A): involved in, IMP PMID:32351039
- ndkC-1 (NDP kinase): acts upstream of or within, IMP PMID:21991393
- ndkC-2 (NDP kinase): acts upstream of or within, IMP PMID:21991393

Identifier: GO:0045920
Synonyms: down regulation of exocytosis; down-regulation of exocytosis; downregulation of exocytosis
Parent terms: is a regulation of exocytosis; is a negative regulation of secretion by cell
Regulates: negatively regulates exocytosis
